Organism: Homo sapiens
Source: Harmonizome dataset HPO Gene-Disease Associations
Set type: phenotype
Association: gene-phenotype associations by mapping disease genes to disease phenotypes
Measurement: association by data aggregation

Genes (14):
KRAS, LRRFIP2, PTPN3, PMS1, BMPR1A, MSH6, TGFBR2, EPCAM, PIK3CA, STK11, MLH3, PMS2, MLH1, MSH2

Gene list: biliary tract neoplasm
A hepatobiliary benign neoplasm located_in the biliary tract. (Human Disease Ontology, DOID_0050625)
Link: http://compbio.charite.de/hpoweb/showterm?id=HP:0100574
